Organism: Homo sapiens
Source: Harmonizome dataset GO Biological Process Annotations
Set type: biological process
Association: gene-biological process associations from curated gene annotations
Measurement: association by literature curation

Genes (12):
- ADAMTS12 (ADAM metallopeptidase with thrombospondin type 1 motif 12)
- ADAMTS9 (ADAM metallopeptidase with thrombospondin type 1 motif 9)
- EDEM3 (ER degradation enhancing alpha-mannosidase like protein 3)
- FBXO2 (F-box protein 2)
- FBXO6 (F-box protein 6)
- GPC1 (glypican 1)
- HPSE (heparanase)
- MANBA (mannosidase beta)
- NEU4 (neuraminidase 4)
- NGLY1 (N-glycanase 1)
- OGA (O-GlcNAcase)
- STT3B (STT3 oligosaccharyltransferase complex catalytic subunit B)

Gene set: glycoprotein catabolic process
The chemical reactions and pathways resulting in the breakdown of glycoproteins, any protein that contains covalently bound glycose (i.e. monosaccharide) residues; the glycose occurs most commonly as oligosaccharide or fairly small polysaccharide but occasionally as monosaccharide. (Gene Ontology, GO_0006516)
Link: http://amigo.geneontology.org/amigo/term/GO:0006516
